RHOQ (Homo sapiens): relations recorded in curated interaction databases

RHOQ interacts with AAAS (BioGRID) [PMID 31871319]; ABCB1 (BioGRID) [PMID 31871319]; ABCC1 (BioGRID) [PMID 31871319]; ABCC5 (BioGRID) [PMID 31871319]; ABL2 (BioGRID) [PMID 31871319]; ACBD3 (BioGRID) [PMID 31871319]; ACO2 (BioGRID) [PMID 27684187]; ACVR2A (BioGRID) [PMID 31871319]; ADAM9 (BioGRID) [PMID 31871319]; ADCY9 (BioGRID) [PMID 31871319]; ADD1 (BioGRID) [PMID 31871319]; ADD2 (BioGRID) [PMID 31871319]; ADD3 (BioGRID) [PMID 31871319]; ADGRL2 (BioGRID) [PMID 31871319]; ADIPOR1 (BioGRID) [PMID 31871319]; AKAP12 (BioGRID) [PMID 31871319]; AKT2 (BioGRID) [PMID 31871319]; AMIGO2 (BioGRID) [PMID 31871319]; ANKRD26 (BioGRID) [PMID 31871319]; ANTXR1 (BioGRID) [PMID 31871319]; AP2A2 (BioGRID) [PMID 31871319]; ARFGEF3 (BioGRID) [PMID 31871319]; ARHGAP1 (BioGRID) [PMID 31871319]; ARHGAP21 (BioGRID) [PMID 31871319]; ARHGAP32 (BioGRID) [PMID 31871319].
RHOQ interacts with ARHGAP5 (BioGRID) [PMID 31871319]; ARHGEF6 (BioGRID) [PMID 31871319]; ARHGEF7 (BioGRID) [PMID 31871319]; ARL13B (BioGRID) [PMID 31871319]; ATP11A (BioGRID) [PMID 31871319]; ATP13A3 (BioGRID) [PMID 31871319]; ATP1A1 (BioGRID) [PMID 31871319]; ATP1B3 (BioGRID) [PMID 31871319]; ATP2B1 (BioGRID) [PMID 31871319]; ATP6V0A1 (BioGRID) [PMID 31871319]; AXL (BioGRID) [PMID 31871319]; BAIAP2 (BioGRID) [PMID 31871319]; BAIAP2L1 (BioGRID) [PMID 31871319]; BANP (IntAct/BioGRID) [PMID 32296183]; BASP1 (BioGRID) [PMID 31871319]; BLTP3A (BioGRID) [PMID 31871319]; BMPR2 (BioGRID) [PMID 31871319]; BRAF (BioGRID) [PMID 31871319]; BSG (BioGRID) [PMID 31871319]; BTF3 (BioGRID) [PMID 33644029]; BUD31 (BioGRID) [PMID 31871319]; C1orf226 (BioGRID) [PMID 31871319]; C2CD5 (BioGRID) [PMID 31871319]; C9orf72 (BioGRID) [PMID 31871319]; CACHD1 (BioGRID) [PMID 31871319].
RHOQ interacts with CARMIL1 (BioGRID) [PMID 31871319]; CASK (BioGRID) [PMID 31871319]; CASKIN2 (BioGRID) [PMID 31871319]; CAV1 (BioGRID) [PMID 31871319]; CAVIN1 (BioGRID) [PMID 31871319]; CBARP (BioGRID) [PMID 31871319]; CC2D1A (BioGRID) [PMID 31871319]; CCDC8 (BioGRID) [PMID 31871319]; CCDC88A (BioGRID) [PMID 31871319]; CD320 (BioGRID) [PMID 31871319]; CD44 (BioGRID) [PMID 31871319]; CDC42 (BioGRID) [PMID 31871319]; CDC42BPA (IntAct/BioGRID) [PMID 15194684, 31871319]; CDC42BPB (BioGRID) [PMID 31871319]; CDC42BPG (IntAct/BioGRID) [PMID 15194684]; CDC42EP1 (BioGRID/HPRD) [PMID 10490598, 31871319]; CDC42EP2 (BIND/BioGRID/HPRD) [PMID 10490598, 31871319]; CDC42EP3 (BIND/BioGRID/HPRD) [PMID 10490598]; CDC42EP4 (BioGRID/HPRD) [PMID 10490598, 31871319]; CDCA3 (BioGRID) [PMID 31871319]; CDK5 (BioGRID) [PMID 31871319]; CEMIP2 (BioGRID) [PMID 31871319]; CEP55 (BioGRID) [PMID 31871319]; CEP89 (BioGRID) [PMID 31871319]; CHCHD3 (BioGRID) [PMID 31871319].
RHOQ interacts with CIBAR1 (BioGRID) [PMID 31871319]; CLCN7 (BioGRID) [PMID 31871319]; CLDND1 (BioGRID) [PMID 31871319]; CLTC (BioGRID) [PMID 31871319]; CNNM3 (BioGRID) [PMID 31871319]; CNP (BioGRID) [PMID 31871319]; COPB1 (HPRD) [PMID 12134073]; COPG1 (HPRD) [PMID 12134073]; COPS8 (HPRD) [PMID 15304341]; CPNE8 (BioGRID) [PMID 31871319]; CRIM1 (BioGRID) [PMID 31871319]; CSNK1G3 (BioGRID) [PMID 31871319]; CTNNA1 (BioGRID) [PMID 31871319]; CTNNB1 (BioGRID) [PMID 31871319]; CTNND1 (BioGRID) [PMID 31871319]; CUL7 (BioGRID) [PMID 31871319]; CXADR (BioGRID) [PMID 31871319]; DAAM1 (BioGRID) [PMID 31871319]; DAG1 (BioGRID) [PMID 31871319]; DENND6A (BioGRID) [PMID 31871319]; DEPDC1B (BioGRID) [PMID 31871319]; DHCR7 (BioGRID) [PMID 31871319]; DIAPH2 (BioGRID) [PMID 31871319]; DIAPH3 (BioGRID) [PMID 31871319]; DLG1 (BioGRID) [PMID 31871319].
RHOQ interacts with DLG3 (BioGRID) [PMID 31871319]; DLG5 (BioGRID) [PMID 31871319]; DMXL1 (BioGRID) [PMID 31871319]; DOCK11 (BioGRID) [PMID 31871319]; DOCK9 (BioGRID) [PMID 31871319]; DPYSL4 (BioGRID) [PMID 31871319]; DSC2 (BioGRID) [PMID 31871319]; DSC3 (BioGRID) [PMID 31871319]; DSG2 (BioGRID) [PMID 31871319]; DST (BioGRID) [PMID 31871319]; EFNB1 (BioGRID) [PMID 31871319]; EFNB2 (BioGRID) [PMID 31871319]; EFR3A (BioGRID) [PMID 31871319]; EFR3B (BioGRID) [PMID 31871319]; EGFR (BioGRID) [PMID 31871319]; EHBP1 (BioGRID) [PMID 31871319]; EHD1 (BioGRID) [PMID 31871319]; EHD2 (BioGRID) [PMID 31871319]; ELAVL1 (BioGRID) [PMID 19322201]; EPB41L1 (BioGRID) [PMID 31871319]; EPB41L3 (BioGRID) [PMID 31871319]; EPB41L5 (BioGRID) [PMID 31871319]; EPHA2 (BioGRID) [PMID 31871319]; EPHA7 (BioGRID) [PMID 31871319]; EPHB4 (BioGRID) [PMID 31871319].
RHOQ interacts with ERBIN (BioGRID) [PMID 31871319]; ESYT1 (BioGRID) [PMID 31871319]; ESYT2 (BioGRID) [PMID 31871319]; EXOC3 (BioGRID) [PMID 31871319]; EXOC7 (BioGRID/HPRD) [PMID 12687004]; FADD (IntAct/BioGRID) [PMID 30561431]; FAM131B (BioGRID) [PMID 31871319]; FAM135A (BioGRID) [PMID 31871319]; FAM171A1 (BioGRID) [PMID 31871319]; FAM171A2 (BioGRID) [PMID 31871319]; FAM83B (BioGRID) [PMID 31871319]; FARP1 (BioGRID) [PMID 31871319]; FAT1 (BioGRID) [PMID 31871319]; FCHO2 (BioGRID) [PMID 31871319]; FERMT2 (BioGRID) [PMID 31871319]; FIBP (BioGRID) [PMID 31871319]; FLOT1 (BioGRID) [PMID 31871319]; FLOT2 (BioGRID) [PMID 31871319]; FLRT2 (BioGRID) [PMID 31871319]; FLVCR1 (BioGRID) [PMID 31871319]; FNBP1 (BioGRID) [PMID 31871319]; FRS2 (BioGRID) [PMID 31871319]; FTSJ1 (BioGRID) [PMID 31871319]; GAB1 (BioGRID) [PMID 31871319]; GANAB (BioGRID) [PMID 31871319].
RHOQ interacts with GFOD1 (BioGRID) [PMID 31871319]; GFOD2 (BioGRID) [PMID 31871319]; GIT1 (BioGRID) [PMID 31871319]; GIT2 (BioGRID) [PMID 31871319]; GJA1 (BioGRID) [PMID 31871319]; GLUD1 (BioGRID) [PMID 31871319]; GNA11 (BioGRID) [PMID 31871319]; GNAS (BioGRID) [PMID 31871319]; GOLGA3 (BioGRID) [PMID 31871319]; GOLGA5 (BioGRID) [PMID 31871319]; GOLGB1 (BioGRID) [PMID 31871319]; GOPC (IntAct/BioGRID/HPRD) [PMID 11162552, 25416956]; GPRC5A (BioGRID) [PMID 31871319]; GPRC5C (BioGRID) [PMID 31871319]; GPRIN1 (BioGRID) [PMID 31871319]; GPRIN3 (BioGRID) [PMID 31871319]; HLA-A (BioGRID) [PMID 31871319]; HLA-B (BioGRID) [PMID 31871319]; IFNGR1 (BioGRID) [PMID 31871319]; IGF2R (BioGRID) [PMID 31871319]; IGSF3 (BioGRID) [PMID 31871319]; IL6ST (BioGRID) [PMID 31871319]; ILK (BioGRID) [PMID 31871319]; IMMT (BioGRID) [PMID 31871319]; INPP5F (BioGRID) [PMID 31871319].
RHOQ interacts with IQGAP1 (BioGRID) [PMID 31871319]; IQGAP2 (BioGRID) [PMID 31871319]; IQGAP3 (BioGRID) [PMID 31871319]; IRS4 (BioGRID) [PMID 31871319]; ITCH (BioGRID) [PMID 31871319]; ITGA1 (BioGRID) [PMID 31871319]; ITGA2 (BioGRID) [PMID 31871319]; ITGA5 (BioGRID) [PMID 31871319]; ITGA6 (BioGRID) [PMID 31871319]; ITGAV (BioGRID) [PMID 31871319]; ITGB1 (BioGRID) [PMID 31871319]; ITM2B (BioGRID) [PMID 31871319]; JAK1 (BioGRID) [PMID 31871319]; JPH1 (BioGRID) [PMID 31871319]; JUP (BioGRID) [PMID 31871319]; KCNB2 (BioGRID) [PMID 31871319]; KIAA1549 (BioGRID) [PMID 31871319]; KIDINS220 (BioGRID) [PMID 31871319]; KIF14 (BioGRID) [PMID 31871319]; KIRREL1 (BioGRID) [PMID 31871319]; KRT17 (BioGRID) [PMID 31871319]; LAMTOR1 (BioGRID) [PMID 31871319]; LAMTOR2 (BioGRID) [PMID 31871319]; LAMTOR3 (BioGRID) [PMID 31871319]; LAMTOR5 (BioGRID) [PMID 31871319].
RHOQ interacts with LEMD3 (BioGRID) [PMID 31871319]; LGR5 (BioGRID) [PMID 31871319]; LLGL1 (BioGRID) [PMID 31871319]; LNPEP (BioGRID) [PMID 31871319]; LRP10 (BioGRID) [PMID 31871319]; LRP2 (BioGRID) [PMID 31871319]; LRRC8A (BioGRID) [PMID 31871319]; LRRC8C (BioGRID) [PMID 31871319]; LSR (BioGRID) [PMID 31871319]; LYN (BioGRID) [PMID 31871319]; MACROH2A1 (BioGRID) [PMID 31871319]; MAPKAP1 (BioGRID) [PMID 31871319]; MARCKS (BioGRID) [PMID 31871319]; MARCKSL1 (BioGRID) [PMID 31871319]; MARK2 (BioGRID) [PMID 31871319]; MARK3 (BioGRID) [PMID 31871319]; MARVELD2 (BioGRID) [PMID 31871319]; MCAM (BioGRID) [PMID 31871319]; MICAL3 (BioGRID) [PMID 31871319]; MICALL1 (BioGRID) [PMID 31871319]; MINK1 (BioGRID) [PMID 31871319]; MORN4 (IntAct/BioGRID) [PMID 32296183]; MPP7 (BioGRID) [PMID 31871319]; MTMR1 (BioGRID) [PMID 31871319]; MTOR (BioGRID) [PMID 31871319].
RHOQ interacts with MUC13 (BioGRID) [PMID 31871319]; MYO18A (BioGRID) [PMID 31871319]; MYO1D (BioGRID) [PMID 31871319]; MYO1E (BioGRID) [PMID 31871319]; MYO5A (BioGRID) [PMID 31871319]; MYOF (BioGRID) [PMID 31871319]; NCLN (BioGRID) [PMID 31871319]; NDFIP1 (BioGRID) [PMID 31871319]; NDRG1 (BioGRID) [PMID 31871319]; NECTIN2 (BioGRID) [PMID 31871319]; NECTIN3 (BioGRID) [PMID 31871319]; NEO1 (BioGRID) [PMID 31871319]; NF1 (BioGRID) [PMID 31871319]; NF2 (BioGRID) [PMID 31871319]; NIPSNAP2 (BioGRID) [PMID 31871319]; NISCH (BioGRID) [PMID 31871319]; NOS1AP (BioGRID) [PMID 31871319]; NOTCH1 (BioGRID) [PMID 31871319]; NOTCH2 (BioGRID) [PMID 31871319]; NSF (BioGRID) [PMID 31871319]; NTAQ1 (IntAct/BioGRID) [PMID 32296183]; NUMB (BioGRID) [PMID 31871319]; NUMBL (BioGRID) [PMID 31871319]; OCLN (BioGRID) [PMID 31871319]; OLR1 (BioGRID) [PMID 31871319].
RHOQ interacts with OSBPL11 (BioGRID) [PMID 31871319]; OSBPL8 (BioGRID) [PMID 31871319]; OSBPL9 (BioGRID) [PMID 31871319]; PACSIN2 (BioGRID) [PMID 31871319, 35271311]; PACSIN3 (BioGRID) [PMID 31871319]; PAK1 (IntAct/BioGRID) [PMID 14521508, 31871319]; PAK2 (BioGRID) [PMID 31871319]; PAK4 (BioGRID) [PMID 31871319]; PALD1 (BioGRID) [PMID 31871319]; PALM (BioGRID) [PMID 31871319]; PANX1 (BioGRID) [PMID 31871319]; PARD3 (BioGRID) [PMID 31871319]; PARD6A (BioGRID/HPRD) [PMID 10934474]; PARD6B (IntAct/BioGRID/HPRD) [PMID 10934474, 11162552, 32296183]; PARVA (BioGRID) [PMID 31871319]; PCDH17 (BioGRID) [PMID 31871319]; PCDH7 (BioGRID) [PMID 31871319]; PDZD8 (BioGRID) [PMID 31871319]; PEAK1 (BioGRID) [PMID 31871319]; PFN1 (BioGRID/HPRD) [PMID 10445846]; PHACTR4 (BioGRID) [PMID 31871319]; PI4K2A (BioGRID) [PMID 31871319]; PI4KA (BioGRID) [PMID 31871319]; PICALM (BioGRID) [PMID 31871319]; PIK3CA (BioGRID) [PMID 31871319].
RHOQ interacts with PIK3R1 (BioGRID) [PMID 31871319]; PIK3R2 (BioGRID) [PMID 31871319]; PIK3R3 (BioGRID) [PMID 31871319]; PIP5K1A (BioGRID) [PMID 31871319]; PKHD1 (BioGRID) [PMID 31871319]; PKP4 (BioGRID) [PMID 31871319]; PLCB4 (BioGRID) [PMID 31871319]; PLD1 (BioGRID) [PMID 31871319]; PLD3 (BioGRID) [PMID 31871319]; PLEKHA1 (BioGRID) [PMID 31871319]; PLEKHA5 (BioGRID) [PMID 31871319]; PLEKHG1 (BioGRID) [PMID 31871319]; PLEKHG3 (BioGRID) [PMID 31871319]; PLXNB2 (BioGRID) [PMID 31871319]; PPA1 (BioGRID) [PMID 31871319]; PPFIA1 (BioGRID) [PMID 31871319]; PPFIBP1 (BioGRID) [PMID 31871319]; PPP1CC (BioGRID) [PMID 31871319]; PPP1R9A (BioGRID) [PMID 31871319]; PPP2R1A (BioGRID) [PMID 31871319]; PRKCI (BioGRID/HPRD) [PMID 10934474, 31871319]; PRR5 (BioGRID) [PMID 31871319]; PSD3 (BioGRID) [PMID 31871319]; PTPN13 (BioGRID) [PMID 31871319]; PTPRF (BioGRID) [PMID 31871319].
RHOQ interacts with PTPRG (BioGRID) [PMID 31871319]; PTPRJ (BioGRID) [PMID 31871319]; PTPRK (BioGRID) [PMID 31871319]; PTPRS (BioGRID) [PMID 31871319]; RAB11FIP1 (BioGRID) [PMID 31871319]; RAB11FIP5 (BioGRID) [PMID 31871319]; RAB1A (BioGRID) [PMID 31871319]; RAB7A (BioGRID) [PMID 31871319]; RAB8A (BioGRID) [PMID 31871319]; RAB9A (BioGRID) [PMID 31871319]; RAI14 (BioGRID) [PMID 31871319]; RALGAPA1 (BioGRID) [PMID 31871319]; RALGAPA2 (BioGRID) [PMID 31871319]; RALGAPB (BioGRID) [PMID 31871319]; RAP1B (BioGRID) [PMID 31871319]; RAPGEF1 (HPRD) [PMID 11309621]; RASAL2 (BioGRID) [PMID 31871319]; RELCH (BioGRID) [PMID 31871319]; RELL1 (BioGRID) [PMID 31871319]; RHOF (BioGRID) [PMID 31871319]; RICTOR (BioGRID) [PMID 31871319]; ROBO1 (BioGRID) [PMID 31871319]; ROCK1 (BioGRID) [PMID 31871319]; ROCK2 (BioGRID) [PMID 31871319]; ROR2 (BioGRID) [PMID 31871319].
RHOQ interacts with RPL29 (BioGRID) [PMID 31871319]; RPTOR (BioGRID) [PMID 31871319]; RRAGA (BioGRID) [PMID 31871319]; RRAGD (BioGRID) [PMID 31871319]; RRAS2 (BioGRID) [PMID 31871319]; RSL1D1 (BioGRID) [PMID 31871319]; RUFY1 (BioGRID) [PMID 31871319]; RUFY3 (BioGRID) [PMID 31871319]; SBF1 (BioGRID) [PMID 31871319]; SCARB1 (BioGRID) [PMID 31871319]; SCRIB (BioGRID) [PMID 31871319]; SCYL2 (BioGRID) [PMID 31871319]; SDCBP (BioGRID) [PMID 31871319]; SEMA6A (BioGRID) [PMID 31871319]; SH3BP4 (BioGRID) [PMID 31871319]; SLC12A2 (BioGRID) [PMID 31871319]; SLC12A4 (BioGRID) [PMID 31871319]; SLC12A7 (BioGRID) [PMID 31871319]; SLC16A1 (BioGRID) [PMID 31871319]; SLC19A1 (BioGRID) [PMID 31871319]; SLC1A5 (BioGRID) [PMID 31871319]; SLC20A2 (BioGRID) [PMID 31871319]; SLC25A1 (BioGRID) [PMID 31871319]; SLC29A1 (BioGRID) [PMID 31871319]; SLC2A1 (BioGRID) [PMID 31871319].
RHOQ interacts with SLC30A1 (BioGRID) [PMID 31871319]; SLC30A5 (BioGRID) [PMID 31871319]; SLC38A1 (BioGRID) [PMID 31871319]; SLC38A2 (BioGRID) [PMID 31871319]; SLC39A10 (BioGRID) [PMID 31871319]; SLC39A14 (BioGRID) [PMID 31871319]; SLC39A6 (BioGRID) [PMID 31871319]; SLC3A2 (BioGRID) [PMID 31871319]; SLC4A2 (BioGRID) [PMID 31871319]; SLC4A7 (BioGRID) [PMID 31871319]; SLC6A15 (BioGRID) [PMID 31871319]; SLC6A8 (BioGRID) [PMID 31871319]; SLC7A11 (BioGRID) [PMID 31871319]; SLC7A2 (BioGRID) [PMID 31871319]; SLC7A5 (BioGRID) [PMID 31871319]; SLC9A1 (BioGRID) [PMID 31871319]; SLITRK4 (BioGRID) [PMID 31871319]; SLITRK5 (BioGRID) [PMID 31871319]; SMCR8 (BioGRID) [PMID 31871319]; SMN1 (BioGRID) [PMID 31871319]; SMN2 (BioGRID) [PMID 31871319]; SNAP23 (BioGRID) [PMID 31871319]; SNAP47 (BioGRID) [PMID 31871319]; SNTB1 (BioGRID) [PMID 31871319]; SNTB2 (BioGRID) [PMID 31871319].
RHOQ interacts with SNX3 (BioGRID) [PMID 31871319]; SPECC1 (BioGRID) [PMID 31871319]; SPRY4 (BioGRID) [PMID 31871319]; SPTAN1 (BioGRID) [PMID 31871319]; SPTBN1 (BioGRID) [PMID 31871319]; SPTBN2 (BioGRID) [PMID 31871319]; SRGAP2 (BioGRID) [PMID 31871319]; STEAP3 (BioGRID) [PMID 31871319]; STK11IP (BioGRID) [PMID 31871319]; STOM (BioGRID) [PMID 31871319]; STX10 (BioGRID) [PMID 31871319]; STX12 (BioGRID) [PMID 31871319]; STX4 (BioGRID) [PMID 31871319]; STX6 (BioGRID) [PMID 31871319]; STX7 (BioGRID) [PMID 31871319]; STX8 (BioGRID) [PMID 31871319]; STXBP3 (BioGRID) [PMID 31871319]; SYDE1 (BioGRID) [PMID 31871319]; TBC1D10B (BioGRID) [PMID 31871319]; TFRC (BioGRID) [PMID 31871319]; TGFBR1 (BioGRID) [PMID 31871319]; TIAM1 (BioGRID) [PMID 31871319]; TIMM23 (BioGRID) [PMID 31871319]; TMEM237 (BioGRID) [PMID 31871319]; TMEM51 (BioGRID) [PMID 31871319].
RHOQ interacts with TMEM59 (BioGRID) [PMID 31871319]; TMPO (BioGRID) [PMID 31871319]; TNFRSF10A (BioGRID) [PMID 31871319]; TNFRSF10B (BioGRID) [PMID 31871319]; TNFRSF21 (BioGRID) [PMID 31871319]; TNS3 (BioGRID) [PMID 31871319]; TRAF7 (BioGRID) [PMID 31871319]; TRIOBP (BioGRID) [PMID 31871319]; TRIP10 (BioGRID/HPRD) [PMID 12242347]; TRIP6 (IntAct/BioGRID) [PMID 25416956, 31515488]; TRPM7 (BioGRID) [PMID 31871319]; UGCG (BioGRID) [PMID 31871319]; UNC5B (BioGRID) [PMID 31871319]; USP6NL (BioGRID) [PMID 31871319]; UTRN (BioGRID) [PMID 31871319]; VAC14 (BioGRID) [PMID 31871319]; VAMP3 (BioGRID) [PMID 31871319]; VAMP7 (BioGRID) [PMID 31871319]; VAMP8 (BioGRID) [PMID 31871319]; VANGL1 (BioGRID) [PMID 31871319]; VANGL2 (BioGRID) [PMID 31871319]; VASN (BioGRID) [PMID 31871319]; VPS13A (BioGRID) [PMID 31871319]; VPS13C (BioGRID) [PMID 31871319]; VPS51 (BioGRID) [PMID 31871319].
RHOQ interacts with VTI1B (BioGRID) [PMID 31871319]; WAS (BIND/IntAct) [PMID 14521508, 15361624]; WASL (BioGRID/HPRD) [PMID 12456725]; WDR11 (BioGRID) [PMID 31871319]; WDR41 (BioGRID) [PMID 31871319]; WDR6 (BioGRID) [PMID 31871319]; WDR7 (BioGRID) [PMID 31871319]; WWP2 (BioGRID) [PMID 31871319]; XPR1 (BioGRID) [PMID 31871319]; YES1 (BioGRID) [PMID 31871319]; YKT6 (BioGRID) [PMID 31871319]; YWHAE (BioGRID) [PMID 31871319]; YWHAZ (BioGRID) [PMID 31871319]; ZC3HAV1 (BioGRID) [PMID 31871319]; ZDHHC5 (BioGRID) [PMID 31871319]; ZDHHC8 (BioGRID) [PMID 31871319]; ZFYVE16 (BioGRID) [PMID 31871319]; ZFYVE9 (BioGRID) [PMID 31871319]; ZNF417 (IntAct/BioGRID) [PMID 32296183].